hormone-mediated signaling pathway
Sus scrofa, Gene Ontology annotations

The series of molecular signals mediated by the detection of a hormone.

Identifier: GO:0009755
Synonyms: hormone mediated signalling
Parent terms: is a signal transduction; part of cellular response to hormone stimulus
Child terms with annotated genes: thyroid hormone receptor signaling pathway (3); adiponectin-activated signaling pathway (3); prolactin signaling pathway (4); somatostatin signaling pathway (5); steroid hormone receptor signaling pathway (46); retinoic acid receptor signaling pathway (14); vitamin D receptor signaling pathway (3)
Aspect: biological process
Evidence codes: IBA biological aspect of ancestor; IDA direct assay; IEA electronic annotation; ISS sequence or structural similarity

Genes annotated directly (2):
- CRHBP (corticotropin releasing hormone binding protein): involved in, IBA; IEA
- GHSR (growth hormone secretagogue receptor): involved in, IDA PMID:8688086; IBA; IEA; ISS

Genes annotated directly: involved in, IBA (12):
- NR5A1 (nuclear receptor subfamily 5 group A member 1)
- RXFP2 (relaxin family peptide receptor 2)
- NR5A2 (nuclear receptor subfamily 5 group A member 2)
- LGR6 (leucine rich repeat containing G protein-coupled receptor 6)
- PPARA (peroxisome proliferator activated receptor alpha)
- NR1D1 (nuclear receptor subfamily 1 group D member 1)
- TSHR (thyroid stimulating hormone receptor)
- RXFP1 (relaxin family peptide receptor 1)
- PPARD (peroxisome proliferator activated receptor delta)
- LHCGR (luteinizing hormone/choriogonadotropin receptor)
- FSHR (follicle stimulating hormone receptor)
- NR1D2 (nuclear receptor subfamily 1 group D member 2)

Genes annotated directly: involved in, IEA (11):
CRHR1, LATS1, AGRP, TRH, KDM3A, NR1H3, RXRA, ASIP, LATS2, GNAQ, ADIPOR1

Further genes annotated to more specific terms (65):
- ABHD2 (abhydrolase domain containing 2, acylglycerol lipase)
- ADIPOQ (adiponectin, C1Q and collagen domain containing)
- AR (androgen receptor)
- C1orf116
- CALCOCO1 (calcium binding and coiled-coil domain 1)
- DAXX (death domain associated protein)
- ESR1 (estrogen receptor 1)
- ESR2 (estrogen receptor 2)
- ESRRA (estrogen related receptor alpha)
- ESRRB (estrogen related receptor beta)
- ESRRG (estrogen related receptor gamma)
- GPER1 (G protein-coupled estrogen receptor 1)
- IL23R (interleukin 23 receptor)
- KDM4C (lysine demethylase 4C)
- LOC102166523 (RWD domain-containing protein 1-like)
- MED1 (mediator complex subunit 1)
- NCOA1 (nuclear receptor coactivator 1)
- NCOA3 (nuclear receptor coactivator 3)
- NEDD4 (NEDD4 E3 ubiquitin protein ligase)
- NKX3-1 (NK3 homeobox 1)
- NR2E3 (nuclear receptor subfamily 2 group E member 3)
- NR3C1 (nuclear receptor subfamily 3 group C member 1)
- NR3C2 (nuclear receptor subfamily 3 group C member 2)
- OR51E2
- PADI2 (peptidyl arginine deiminase 2)
- PAQR7 (progestin and adipoQ receptor family member 7)
- PAQR8 (progestin and adipoQ receptor family member 8)
- PDE3A (phosphodiesterase 3A)
- PGR (progesterone receptor)
- PHB1 (prohibitin 1)
- PIM1 (Pim-1 proto-oncogene, serine/threonine kinase)
- POU4F2 (POU class 4 homeobox 2)
- PPARG (peroxisome proliferator activated receptor gamma)
- PPARGC1B (PPARG coactivator 1 beta)
- PRKAA2 (protein kinase AMP-activated catalytic subunit alpha 2)
- PRL (prolactin)
- PRLR (prolactin receptor)
- PTF1A (pancreas associated transcription factor 1a)
- RARA (retinoic acid receptor alpha)
- RARB (retinoic acid receptor beta)
- RARG (retinoic acid receptor gamma)
- RELA (RELA proto-oncogene, NF-kB subunit)
- RHOA (ras homolog family member A)
- RWDD1 (RWD domain containing 1)
- RXRB (retinoid X receptor beta)
- RXRG (retinoid X receptor gamma)
- SAFB (scaffold attachment factor B)
- SCGB2A2 (secretoglobin family 2A member 2)
- SNW1 (SNW domain containing 1)
- SRC (SRC proto-oncogene, non-receptor tyrosine kinase)
- SST (somatostatin)
- SSTR1 (somatostatin receptor 1)
- SSTR2 (somatostatin receptor 2)
- SSTR3 (somatostatin receptor 3)
- SSTR5 (somatostatin receptor 5)
- THRA (thyroid hormone receptor alpha)
- THRB (thyroid hormone receptor beta)
- TMF1 (TATA element modulatory factor 1)
- TRIP4 (thyroid hormone receptor interactor 4)
- UBE3A (ubiquitin protein ligase E3A)
- UBR5 (ubiquitin protein ligase E3 component n-recognin 5)
- VDR (vitamin D receptor)
- YWHAH (tyrosine 3-monooxygenase/tryptophan 5-monooxygenase activation protein eta)
- ZDHHC7 (zinc finger DHHC-type palmitoyltransferase 7)
- ZMIZ1 (zinc finger MIZ-type containing 1)
